Organism: Bos taurus
Source: Gene Ontology annotations
Aspect: biological process
Evidence codes: IEA electronic annotation

Genes annotated directly (1):
- TLR9 (toll like receptor 9): involved in, IEA

GO term: positive regulation of intestinal epithelial cell development
Any process that activates or increases the frequency, rate or extent of intestinal epithelial cell development.
Identifier: GO:1905300
Synonyms: up regulation of intestinal epithelial cell development; up-regulation of intestinal epithelial cell development; upregulation of intestinal epithelial cell development
Parent terms: is a positive regulation of cell development; is a positive regulation of multicellular organismal process; is a regulation of intestinal epithelial cell development
Regulates: positively regulates intestinal epithelial cell development
